Organism: Drosophila melanogaster
Source: Gene Ontology annotations
Aspect: molecular function
Evidence codes: IBA biological aspect of ancestor

Genes annotated directly: enables, IBA (5):
- CG14736 (uncharacterized protein)
- Mec2 (Mec2)
- CG33253 (uncharacterized protein)
- CG14644 (uncharacterized protein)
- CG31358 (uncharacterized protein)

Further genes annotated to more specific terms (3):
- THADA (THADA)
- Wnk (Wnk kinase)
- Nedd4 (Nedd4)

GO term: ion channel inhibitor activity
Binds to and stops, prevents, or reduces the activity of an ion channel.
Identifier: GO:0008200
Parent terms: is a channel inhibitor activity; is a ion channel regulator activity
Child terms with annotated genes: calcium channel inhibitor activity (1); potassium channel inhibitor activity (1); sodium channel inhibitor activity (1)
